Organism: Macaca mulatta
Source: Gene Ontology annotations
Aspect: biological process
Evidence codes: IBA biological aspect of ancestor; IEA electronic annotation

Genes annotated directly (6):
- RNF183 (ring finger protein 183): involved in, IBA; IEA
- NCK2 (NCK adaptor protein 2): involved in, IBA; IEA
- DDIT3 (DNA damage inducible transcript 3): involved in, IEA
- NCK1 (NCK adaptor protein 1): involved in, IBA; IEA
- BOK (BCL2 family apoptosis regulator BOK): involved in, IEA
- SIRT1 (sirtuin 1): involved in, IEA

GO term: positive regulation of endoplasmic reticulum stress-induced intrinsic apoptotic signaling pathway
Any process that activates or increases the frequency, rate or extent of an endoplasmic reticulum stress-induced intrinsic apoptotic signaling pathway.
Identifier: GO:1902237
Synonyms: positive regulation of apoptosis in response to ER stress; positive regulation of apoptosis triggered by ER stress; positive regulation of endoplasmic reticulum stress-induced apoptosis; positive regulation of ER stress-induced apoptosis; positive regulation of intrinsic apoptotic signaling pathway in response to endoplasmic reticulum stress; positive regulation of intrinsic apoptotic signaling pathway induced by endoplasmic reticulum stress
Parent terms: is a regulation of endoplasmic reticulum stress-induced intrinsic apoptotic signaling pathway; is a positive regulation of response to endoplasmic reticulum stress; is a positive regulation of intrinsic apoptotic signaling pathway
Regulates: positively regulates intrinsic apoptotic signaling pathway in response to endoplasmic reticulum stress
